# UGGGGCU

Organism: Gallus gallus
Source: miEAA, miRBase Seed family mature

microRNAs (1):
gga-miR-12269-5p
